sialate O-acetylesterase activity (GO:0001681)
Homo sapiens, miEAA, GO Annotations indirect mature

microRNAs (15):
hsa-miR-1247-3p, hsa-miR-6499-3p, hsa-miR-6516-5p, hsa-miR-3612, hsa-miR-377-5p, hsa-miR-650, hsa-miR-1910-3p, hsa-miR-2467-3p, hsa-miR-6511a-5p, hsa-miR-4257, hsa-miR-6086, hsa-miR-4537, hsa-miR-4252, hsa-miR-1827, hsa-miR-455-3p
